Organism: Homo sapiens
Source: Enrichr library Azimuth 2023
Set type: marker genes of a cell type
Resource: https://azimuth.hubmapconsortium.org/

Genes (9):
- PITX1 (paired like homeodomain 1)
- ADH7 (alcohol dehydrogenase 7 (class IV), mu or sigma polypeptide)
- MAB21L4 (mab-21 like 4)
- MIR205HG (MIR205 host gene)
- GBP6 (guanylate binding protein family member 6)
- S100A14 (S100 calcium binding protein A14)
- S100A2 (S100 calcium binding protein A2)
- GJB5 (gap junction protein beta 5)
- S100A16 (S100 calcium binding protein A16)

Gene set: Tonsil-L2-Basal Cells
